# multiple benign circumferential skin creases on limbs

Organism: Homo sapiens
Source: GenCC gene-disease validity submissions

Genes (2):
- MAPRE2 (microtubule associated protein RP/EB family member 2): supportive (autosomal dominant, Orphanet) PMID:26637975
- TUBB (tubulin beta class I): supportive (autosomal dominant, Orphanet) PMID:26637975

Identifier: MONDO:0007990
